Disease: developmental and epileptic encephalopathy 113
Species: Drosophila melanogaster
Database: Alliance of Genome Resources disease annotations
Description: A developmental and epileptic encephalopathy that is characterized by severe early-onset recurrent epilepsy, which is worsened by treatment with levetiracetam and that has material basis in homozygous mutation in the SV2A gene on chromosome 1q21.
Identifier: DOID:0051085
Synonyms: DEE113
Parent terms: is a autosomal recessive disease; is a developmental and epileptic encephalopathy
Evidence codes: IEA electronic annotation

Associated genes (1):
- CG3168 (uncharacterized protein): implicated via orthology, IEA based on SV2A (Hsa)
